Organism: Canis lupus familiaris
Source: Gene Ontology annotations
Aspect: biological process
Evidence codes: IEA electronic annotation

Genes annotated directly (2):
- NOD1 (nucleotide binding oligomerization domain containing 1): involved in, IEA
- CCR7 (C-C motif chemokine receptor 7): involved in, IEA

GO term: positive regulation of dendritic cell antigen processing and presentation
Any process that activates or increases the frequency, rate, or extent of dendritic cell antigen processing and presentation.
Identifier: GO:0002606
Synonyms: up regulation of dendritic cell antigen processing and presentation; up-regulation of dendritic cell antigen processing and presentation; upregulation of dendritic cell antigen processing and presentation
Parent terms: is a positive regulation of antigen processing and presentation; is a regulation of dendritic cell antigen processing and presentation
Regulates: positively regulates dendritic cell antigen processing and presentation
